Organism: Mus musculus
Source: Alliance of Genome Resources disease annotations
Evidence codes: IEA electronic annotation

Associated genes (1):
- Akt1 (Akt serine/threonine kinase 1): implicated via orthology, IEA based on AKT1 (Hsa)

Disease: Cowden syndrome 6
A Cowden syndrome that has material basis in heterozygous mutation in the AKT1 gene on chromosome 14q32.3.
Identifier: DOID:0081002
Synonyms: Cowden disease 6; CWS6
Parent terms: is a autosomal dominant disease; is a Cowden syndrome
